Organism: Homo sapiens
Source: DIANA-TarBase v9

Targets supported by HITS-CLIP (11):
- FANCI (FA complementation group I)
- FMN2 (formin 2)
- HMGA2 (high mobility group AT-hook 2)
- MAGI2 (membrane associated guanylate kinase, WW and PDZ domain containing 2)
- MCM2 (minichromosome maintenance complex component 2)
- MYCBP2 (MYC binding protein 2)
- PRR9 (proline rich 9)
- SFXN1 (sideroflexin 1)
- SMAD4 (SMAD family member 4)
- STAMBP (STAM binding protein)
- TMEM127 (transmembrane protein 127)

Targets supported by PAR-CLIP (71):
BLCAP, SDE2, HSF5, UBE2R2, RHOB, ARID5B, CASK, CCDC47, FYN, AICDA, TMEM134, SH3RF1, ACTB, BACE1, BMI1, NAP1L4, MT-CO3, FOXN2, KDM4B, FBXO28, MRAS, EAPP, YARS1, TAOK1, CEPT1,
RNGTT, FMNL3, SSH2, RAPGEF2, WSCD2, HOXC6, HERPUD1, CLTA, NR1D2, S1PR4, SPRED1, ZNF106, UBE2J1, TMEM52B, KARS1, E2F5, RNF103, IGFBP4, RASSF3, MRFAP1, KIAA1191, SNRNP200, ERV3-1, SMAD2, CDK6,
PRMT7, HSPA5, NHLRC2, MMP16, HAPSTR1, BRI3BP, HUWE1, CCND2, BCORL1, COL19A1, MEIS2, MIDN, ABHD14B, CHD1, NUCLEOLIN, TPM3, GTF2H2, PRPF4, ATXN1, MAP2K4, PAIP2B

microRNA: hsa-miR-942-3p
